Organism: Homo sapiens
Source: miEAA, NPInter mature

microRNAs (11):
- hsa-miR-103a-2-5p
- hsa-miR-15b-5p
- hsa-miR-16-1-3p
- hsa-miR-195-3p
- hsa-miR-29a-5p
- hsa-miR-29b-2-5p
- hsa-miR-338-3p
- hsa-miR-424-5p
- hsa-miR-486-3p
- hsa-miR-497-3p
- hsa-miR-503-3p

microRNA set: NONHSAG040945
